# distal tip

Organism: Homo sapiens
Source: Harmonizome dataset TISSUES Text-mining Tissue Protein Expression Evidence Scores
Set type: tissue
Association: protein-tissue associations from automated text-mining of biomedical literature
Measurement: association by text-mining

The reproductive tract in the hermaphroditic nematode has two equivalent gonad arms. As it grows longer, that portion lying closer to the gonopore (vulva or cloaca) is termed the proximal arm, while the distal arm lies further away with the extreme end named the distal tip. (BRENDA Tissue and Enzyme Source Ontology, BTO_0004876)

Genes (260):
IFT46 IFT27 TRAPPC3 COA8 TUBGCP3 IFT52 SNTN TRAPPC8 DNAH14 DNAH12 IFT172 FAM53B DNAH5 DYNC2I2 IFT74 SH3KBP1 DNAH9 MYO7B DYNC1H1 DYNC2H1 IFT25 ELOVL2 IFT81 FGF8 KIF17
COG3 BMP4 DOCK1 ZC3H12D SHH STRADB BBS7 HOOK2 HOXA13 NME1-NME2 FGF4 IFT140 COPA PLET1 CACTIN CEP135 SFMBT2 KIF27 HYDIN IFT88 IFT80 NME2 FGF10 PSMD14 HOXD11
OR1J2 EVX1 IFT20 FGF17 TRAPPC10 LHX1 KIF3A IFT57 FLRT3 FBXO11 ADAMTS20 LPIN3 CDK5RAP2 XG KIF11 USP14 ARHGEF25 USP9Y DPYSL2 NBR1 GLI3 CRK CPT1C CREB3L3 HOXD8
SMARCA1 HOXD13 BMP7 RPL7 SFTPC MSX1 RANBP1 KIF5A CDKL5 MSX2 TLE3 ZFR GJB5 CHPF WNT5A RAB8A NR2E1 CLPS SEPTIN5 PFKL WNT11 MYO10 FBXL15 FERMT2 FSCN1
SNX9 HDX BANF1 PKD2L1 DCTN1 LILRP1 WDR5 BMP2 PTCH1 TNFRSF14 TBX6 ZP2 TLE4 AKT1 RIMS1 STX6 HOXB6 TLE5 FOXI1 ETV4 SH3GL2 FGF9 ANLN MAP4K4 TMOD4
FGF1 RHO AKAP17A TLN1 GDF11 KIF23 CHKB HOXD10 SFRP5 SYT2 TNC RAN ANKK1 MAP2 ROM1 HOXB5 CNBP WNT5B FST FTCD VPREB1 SMO HOXB13 EVL STARD13
BOLL ASPM NOTCH1 DSCAM NCS1 SFTPA1 CXCL9 CDH23 LY6E PKD1 BMPR1B GAS1 ARID1A GALNS THBS4 GATA5 ARHGAP35 PCDH8 ZFPM2 WNT6 BMP5 MSN USP9X HNF4A FN1
SDHAF2 CLIP1 SOX9 HECA ABL1 APBB1 AR MARCHF7 ENTPD5 PEG10 FOXJ1 ZYX PLK4 GLI1 PDE4B SCGB1A1 PABPC1 CD46 RAC3 RAC1 SRCIN1 HOXB7 MAPK11 DAB2 IFITM2
CDK5 GLI2 CPEB1 WNT3A PARD6A GAP43 SRRM1 CACNA1B LMAN1 PSCA PXN VSX2 AMPH PDE4D CPT1A TOB1 MARK3 CUBN NOG HOXA10 CSF2RA EOMES NDRG1 SPRY1 FBN2
BAZ2A GATA4 CDC42 CENPV PDPN RACK1 CILK1 MYH9 XPO1 FSCN3 GOLPH3 PKD2 PKD1P6 SRC PRSS21 CHKA SMARCA4 SMARCA2 CD47 PRKN ILK HAND2 SRF FOXP2 DAG1
MECOM CBL KLF10 MSH6 PIGA PAX6 CDKN1B TGFB1 CD44 EIF2AK3
